GO term: nitrogen utilization
Species: Saccharomyces cerevisiae S288C
Database: Gene Ontology annotations
Description: A series of processes that forms an integrated mechanism by which a cell or an organism detects the depletion of primary nitrogen source, usually ammonia, and then activates genes to scavenge the last traces of the primary nitrogen source and to transport and metabolize alternative nitrogen sources. The utilization process begins when the cell or organism detects nitrogen levels, includes the activation of genes whose products detect, transport or metabolize nitrogen-containing substances, and ends when nitrogen is incorporated into the cell or organism's metabolism.
Identifier: GO:0019740
Parent terms: is a response to nutrient levels; is a intracellular nitrogen homeostasis
Child terms with annotated genes: ammonia assimilation cycle (1)
Aspect: biological process
Evidence codes: IEA electronic annotation; IMP mutant phenotype

Genes annotated directly (7):
- ADY2 (Ady2p): involved in, IMP PMID:12429834
- ATO2 (putative ammonium permease ATO2): involved in, IMP PMID:12429834
- ATO3 (putative ammonium permease ATO3): involved in, IMP PMID:12429834
- MEP1 (ammonium permease MEP1): involved in, IMP PMID:9234685; IEA
- MEP2 (ammonium permease MEP2): involved in, IMP PMID:9234685; IEA
- MEP3 (ammonium permease MEP3): involved in, IMP PMID:9234685; IEA
- UGA3 (Uga3p): involved in, IMP PMID:7899074

Further genes annotated to more specific terms (1):
- GLT1 (glutamate synthase (NADH))
